Gene list: layer 3 of CCx
Species: Mus musculus
Database: Enrichr library Allen Brain Atlas
Set type: genes expressed above or below the brain average in a brain structure
Resource: http://www.brain-map.org/

Up-regulated or higher (301):
Abcb6, Acbd7, Adcy8, Adgra1, Alas2, Alkbh7, Amhr2, Angptl1, Antxr1, Arfip1, Arg2, Arhgap26, Arhgap32, Arrdc5, Asap1, Asb9, Ascl2, Atp1a1, Atp9b, Atrx, B3galt2, Bcl11a, Bcl6, Bhlhe40, Brd9,
C10ORF107, C17ORF53, C17ORF75, C19ORF66, C20ORF173, C2ORF70, C3ar1, C4ORF22, C4ORF36, Ca5b, Cacnb4, Capn10, Cars1, Ccdc158, Ccdc182, Ccdc39, Ccn1, Cd209b, Cd34, Cd3g, Cdc25b, Cdc37l1, Cdca3, Cdh1, Cdh11,
Cdh12, Cercam, Chrd, Cidea, Coch, Col5a1, Cop1, Cort, Cplx3, Cpne8, Crebbp, Csrnp3, Ctps1, Cxadr, Cxcl14, Cxcl2, CXORF65, Cyb5r2, Dennd5b, Hrh2, Dkk3, Dkkl1, Dlgap1, Dlx4, Dnhd1,
Dusp3, Dusp6, Dusp7, Ednra, Etv5, Fabp6, Fat4, Fbxl12, Fezf2, Fhip1b, Frmd6, Fshr, Fxyd4, Fyb2, Gabrr1, Gale, Galnt7, Galnt9, Gatad2b, Gc, Gnl2, Gpr161, Gpr176, Gpr19, Gpr33,
Grm3, Haus7, Hcn1, Hemk1, Herc4, Hmgcr, Hnf1a, Hnf4g, Hs6st3, Hsd11b1, Ier5, Igfals, Igsf9, Igsf9b, Il6, Iqcf5, Kcnb1, Kcnh5, Kcnip3, Kcnq5, KIAA1107, KIAA1462, Kif16b, Klf9, Klhl28,
Kremen2, Krtap15-1, Lamc2, Ldb2, Lims2, Tgs1, Litaf, LOC100129924, Lratd2, Lrg1, Lrit2, Marchf9, Mef2c, Mei1, Mei4, Hgf, Mmp10, Mmp8, Msrb3, Mst1r, Mto1, Mtus2, Ncr1, Ndst3, Nedd9,
Neurod6, Neurog1, Nfix, Nhej1, Nherf4, Npm3, Npnt, Nr0b1, Nr4a1, Nrk, Nrp1, Nsl1, Ntsr2, Nudt16l1, Nudt4, Oplah, Or1b1, OR1L6, Or4n5, Or4q3, Osbpl3, Pak5, Pamr1, Pard6a, Parp12,
Pcdha3, Pdcd1lg2, Pde1a, Pdlim1, Pdzrn3, Per1, Pigc, Pigl, Pik3cg, Pim3, Pkib, Pknox2, Ccn3, Plxna1, Ppid, Ppil1, Ppm1l, Prr16, Prss27, Prss50, Psd3, Psmc3, Psmf1, Pycr2, Pygm, R3hdm2,
Rab11fip4, Ramp1, Rbm6, Rdm1, Rgs13, Rhbdl2, Rhbdl3, Rhobtb2, Rictor, Rmnd5a, Rnf144a, Rnf186, Rnpep, Rrm2, Rtkn, Rxfp1, Samd11, Sash3, Satb1, Satb2, Scai, Schip1, Senp7, Serpini1, Shisa5,
Slc10a1, Slc11a1, Slc16a3, Slc1a2, Slc2a2, Nat2, Slc60a1, Slc8a1, Smad5, Smc4, Smpdl3b, Smyd5, Snapc5, Sowahb, Sox14, Sox17, Spag5, Spata2, Spef2, Spesp1, Spopl, Sstr4, St6galnac3, Stat4, Strbp,
Stx1a, Stx3, Sulf2, Sun1, Sypl2, Syt16, Tab3, Tbc1d30, Tbr1, Teddm1a, Tes, Thrb, Tlcd3b, Tle4, Tmem132d, Tmem168, Tmem217, Tmem44, Tmem8b, Tmprss12, Tnfrsf13c, Tnrc18, Top2b, Tox, Trak2,
Trhde, Trib1, Trpm5, Tshz2, Ttk, Ttc24, Twist2, Txndc16, Ubl4b, Usp51, Veph1, Vipr1, Vps13a, Vps4a, Wdr73, Wnt10a, Zbtb16, Zcwpw1, Zfp260, Zfp74, Zfpm2, ZNF175, ZNF471, Zswim5, Zyg11a

Down-regulated or lower (300):
A1bg Abca7 Abcd4 Abhd5 Acads Accs Adamts12 Adamts19 Adgrg2 ADH1C Adi1 Agrn Aif1l Aimp2 Akap8 Akr1b10 Aldh16a1 Amacr Ampd2 Ankrd2 Ankrd55 Ano6 Aox1 Ap4m1 Hap1
Apoc2 Apom Arf6 Arhgap22 Arhgef16 Asf1b Rad54l B3gnt8 Bahcc1 Bbox1 Bbs7 Bid Bub1 C10ORF11 C14ORF37 C16ORF92 C17ORF74 C1ORF85 C2ORF68 C3ORF38 C8ORF4 Cacng4 Cacng5 Calb2 Capza1
Cbln4 Cby3 Ccdc137 Ccdc83 Ccdc85a Ccl19 Cd8b1 Cda Cdc42ep5 Cep55 Clcn5 Col11a1 Col15a1 Col2a1 Comtd1 Coq8b Cox10 Crabp1 Cxcl16 Dgkq Dhcr7 Dhrs13 Dhrs7 Dhx29 Dhx40
Dlk1 Dnaja4 Dnajb4 Drc10 E4f1 Ebf1 Ece2 Efhd1 Egfl8 Ehd4 Eif2b3 Elovl5 Eno4 Enox2 Entpd2 Entpd3 Epha8 Ephx1 Ercc4 Etnk2 Fam149b Fam162a Fbln7 Fbxo10 Fkbp14
Frmd4a Fzd8 Gabrg1 Gabrq Gal Galnt1 Gask1a Gkap1 Glo1 Gls Gmps Gpc3 Gpr45 Grb10 Grid2ip Gtf2a1 Gtf2h2 Gtf3c5 Ngb Hacd1 Haus4 Haus8 Ppox Hdac6 Heg1
Hlcs Homer3 Hpcal1 Htr1b Ifi204 Ift52 Il15ra Ino80c Inpp5f Itga2b Jaml Jmjd8 Jund Katna1 Kcne2 Kcnj13 Kcnk13 Kcnk16 Kctd9 Kif12 Kif26b Krtcap2 L2hgdh Lag3 Ldhd
Lgals8 LGALS9B Lias Lig1 Lmbr1l Lsm2 Lyzl1 Mab21l2 Magel2 Map2k3 Gckr Mapk15 Marchf2 Marco Matn1 Med27 Megf11 Meltf Mep1a Mepe Mgarp Mip Mkrn1 Mpnd Mreg
Mrps12 Mrps23 Mrps28 Mrps5 Msl1 Mttp Ndufaf1 Necab2 Negr1 Nek5 Nfkbie Nit2 Nle1 Nsfl1c Nsun5 Odf2l Os9 Osgin1 Ostc P4ha2 Pabpc4 Paics Pag1 Pcmtd1 Pcyt1b
Ggt1 Pglyrp2 Phospho2 Plbd1 Plch1 Poc5 Pofut2 Pold2 Polr3e Ppcs Ppp2r2b Prelid3b Prelp Prss56 Ptgr2 Pttg1ip Rabl2 Radil Rassf1 Rassf7 Rec8 Ret Rfk Rimkla Rin2
Rnf222 Rnpc3 Rpl18a Rpp40 Rps12 Rtl5 Rtp1 S100b Sbsn Scand1 Scpep1 Scrib Sell Sfrp2 Sgpp1 Slc12a7 Slc16a4 Slc29a1 Slc33a1 Slc41a3 Slc5a3 Slc6a11 Snrnp27 Snx20 Snx22
Snx8 Spag1 Sparc Spry1 Spryd4 Srbd1 Stk10 Tacr3 Tbc1d4 Tbck Tbrg4 Tbxas1 Tcta Th Thoc3 Tmem186 Tmem39b Tmlhe Tnk1 Trabd Trim24 Trpc7 Tspan4 Ttc12 TTC30A
Ttll3 Txndc5 Ubxn11 UGT1A3 Uso1 Usp16 Utp6 Vat1 Vit Vps16 Vps72 Vwa3a Wdr18 Wdsub1 Wnt7b Zap70 Zdhhc20 Zfand5 Zfp423 Zfp521 Zfp618 Zfp750 Zmpste24 ZNF623 Zxdc
